Organism: Homo sapiens
Source: Rat Genome Database disease ontology annotations
Evidence codes: IEP expression pattern; IMP mutant phenotype; ISO sequence orthology

Genes annotated directly (15):
- ACO1 (aconitase 1): ISO PMID:20176611
- ALB (albumin): disease progression, IEP PMID:24370342
- CCL3 (C-C motif chemokine ligand 3): IEP PMID:17298994
- CCN2 (cellular communication network factor 2): disease progression, ISO PMID:19921985
- CLU (clusterin): treatment, ISO PMID:22494435
- CS (citrate synthase): treatment, ISO PMID:20005400
- MMP3 (matrix metallopeptidase 3): IEP PMID:22845765
- MMP7 (matrix metallopeptidase 7): treatment, ISO PMID:18209025
- PDGFA (platelet derived growth factor subunit A): ISO PMID:11889420
- PDGFB (platelet derived growth factor subunit B): ISO PMID:11889420; ISO PMID:15785371
- PDGFRA (platelet derived growth factor receptor alpha): ISO PMID:11889420
- PDGFRB (platelet derived growth factor receptor beta): ISO PMID:11889420
- PLAU (plasminogen activator, urokinase): IEP PMID:16387096
- PPARG (peroxisome proliferator activated receptor gamma): IEP PMID:16221712
- SERPINE1 (serpin family E member 1): IEP PMID:16221712 | treatment, IMP PMID:18192922

Disease: Chronic Allograft Nephropathy
Chronic, progressive, and irreversible loss of function in a transplanted kidney. It is a multifactorial process associated with progressive interstitial fibrosis and tubular atrophy.
Identifier: DOID:9002055
Parent terms: is a Chronic Allograft Dysfunction; is a Kidney Reperfusion Injury
